GO term: peptidyl-lysine trimethylation
Species: Homo sapiens
Database: Gene Ontology annotations
Description: The methylation of peptidyl-lysine to form peptidyl-N6,N6,N6-trimethyl-L-lysine.
Identifier: GO:0018023
Parent terms: is a peptidyl-lysine methylation
Aspect: biological process
Evidence codes: IDA direct assay; IMP mutant phenotype

Genes annotated directly (8):
- ANTKMT (adenine nucleotide translocase lysine methyltransferase): involved in, IDA PMID:31213526
- ASPSCR1 (ASPSCR1 tether for SLC2A4, UBX domain containing): involved in, IDA PMID:22948820
- ATPSCKMT (ATP synthase c subunit lysine N-methyltransferase): involved in, IMP PMID:30530489
- CSKMT (citrate synthase lysine methyltransferase): involved in, IDA PMID:28391595
- EEF2KMT (eukaryotic elongation factor 2 lysine methyltransferase): involved in, IDA PMID:25231979
- SETD2 (SET domain containing 2, histone lysine methyltransferase): involved in, IDA PMID:27518565
- VCP (valosin containing protein): involved in, IDA PMID:22948820
- VCPKMT (valosin containing protein lysine methyltransferase): involved in, IDA PMID:22948820

Complexes and other annotated entities (1):
- VCP-remodelling complex: involved in, IDA PMID:22948820
